# regulation of calcium ion import (GO:0090279)

Organism: Homo sapiens
Source: miEAA, GO Annotations indirect mature

microRNAs (154):
hsa-miR-875-5p, hsa-miR-548av-5p, hsa-miR-301b-3p, hsa-miR-150-3p, hsa-miR-8054, hsa-miR-19b-3p, hsa-miR-4765, hsa-miR-106b-5p, hsa-miR-34a-5p, hsa-miR-891b, hsa-miR-885-5p, hsa-miR-6765-5p, hsa-miR-3144-3p, hsa-miR-4255, hsa-miR-1225-3p, hsa-miR-3920, hsa-miR-26b-5p, hsa-miR-3130-5p, hsa-miR-660-5p, hsa-miR-17-5p, hsa-miR-548aj-5p, hsa-miR-195-5p, hsa-miR-3941, hsa-miR-4668-5p, hsa-miR-6807-5p,
hsa-miR-520g-3p, hsa-miR-6838-5p, hsa-miR-454-3p, hsa-miR-199a-5p, hsa-miR-4649-3p, hsa-miR-548k, hsa-miR-130b-3p, hsa-miR-124-3p, hsa-miR-940, hsa-miR-624-3p, hsa-miR-6884-5p, hsa-miR-4499, hsa-miR-370-3p, hsa-miR-519c-3p, hsa-miR-3688-5p, hsa-miR-34a-3p, hsa-miR-93-5p, hsa-miR-4793-3p, hsa-miR-3973, hsa-miR-891a-3p, hsa-miR-1827, hsa-miR-148a-3p, hsa-miR-6832-3p, hsa-miR-744-5p, hsa-miR-4482-5p,
hsa-miR-155-5p, hsa-miR-4722-5p, hsa-miR-520h, hsa-miR-142-3p, hsa-miR-548x-5p, hsa-miR-5586-3p, hsa-miR-526b-3p, hsa-miR-4524b-5p, hsa-miR-3192-3p, hsa-miR-221-3p, hsa-miR-519a-3p, hsa-miR-34b-5p, hsa-miR-15a-5p, hsa-miR-34c-3p, hsa-miR-223-5p, hsa-miR-8485, hsa-miR-151a-3p, hsa-miR-3158-5p, hsa-miR-646, hsa-miR-181a-5p, hsa-miR-30a-5p, hsa-miR-186-5p, hsa-miR-152-3p, hsa-miR-2113, hsa-miR-125a-5p,
hsa-miR-6894-5p, hsa-miR-1825, hsa-miR-6808-5p, hsa-miR-320a-3p, hsa-miR-4433a-3p, hsa-miR-548ah-5p, hsa-miR-4295, hsa-miR-204-5p, hsa-miR-200a-5p, hsa-miR-4796-3p, hsa-miR-5010-3p, hsa-miR-532-3p, hsa-miR-1233-3p, hsa-miR-3613-3p, hsa-miR-4474-3p, hsa-miR-29a-5p, hsa-miR-548n, hsa-miR-101-3p, hsa-miR-4463, hsa-miR-8062, hsa-miR-512-5p, hsa-miR-603, hsa-miR-331-3p, hsa-miR-362-3p, hsa-miR-548f-5p,
hsa-miR-3188, hsa-miR-548as-3p, hsa-miR-4645-3p, hsa-miR-508-5p, hsa-miR-455-3p, hsa-miR-1468-3p, hsa-miR-503-5p, hsa-miR-6797-3p, hsa-miR-19a-3p, hsa-miR-6893-5p, hsa-miR-6840-3p, hsa-miR-485-5p, hsa-miR-329-3p, hsa-miR-4252, hsa-miR-3925-3p, hsa-miR-548g-5p, hsa-miR-16-5p, hsa-miR-519d-3p, hsa-miR-148b-3p, hsa-miR-4524a-5p, hsa-miR-301a-3p, hsa-miR-519b-3p, hsa-miR-545-5p, hsa-miR-665, hsa-miR-3975,
hsa-miR-3162-3p, hsa-miR-2467-5p, hsa-miR-607, hsa-miR-424-5p, hsa-miR-497-5p, hsa-miR-548aw, hsa-miR-548l, hsa-miR-15b-5p, hsa-miR-20b-5p, hsa-miR-4762-3p, hsa-miR-375-3p, hsa-miR-7108-5p, hsa-miR-183-3p, hsa-miR-200a-3p, hsa-miR-6076, hsa-miR-506-5p, hsa-miR-1304-5p, hsa-miR-3609, hsa-miR-21-5p, hsa-miR-122b-5p, hsa-miR-106a-5p, hsa-miR-130a-3p, hsa-miR-7849-3p, hsa-miR-199b-5p, hsa-miR-1226-3p,
hsa-miR-20a-5p, hsa-miR-214-3p, hsa-miR-3666, hsa-miR-411-5p
